# cardiac muscle cell proliferation

Organism: Sus scrofa
Source: Gene Ontology annotations
Aspect: biological process
Evidence codes: IEA electronic annotation; ISS sequence or structural similarity

The expansion of a cardiac muscle cell population by cell division.

Genes annotated directly (4):
- BMP10 (bone morphogenetic protein 10): involved in, IEA
- DIPK2A (divergent protein kinase domain 2A): involved in, IEA
- NOTCH1 (notch receptor 1): involved in, IEA
- TGFB2 (transforming growth factor beta 2): involved in, ISS

Identifier: GO:0060038
Synonyms: cardiac myocyte proliferation; heart muscle cell proliferation
Parent terms: is a striated muscle cell proliferation; part of cardiac muscle tissue growth
